Sin3 complex
Homo sapiens, miEAA, miRPathDB GO Cellular component mature

microRNAs (7):
hsa-miR-1183, hsa-miR-1184, hsa-miR-205-5p, hsa-miR-3162-3p, hsa-miR-4668-5p, hsa-miR-4762-5p, hsa-miR-652-3p
